Organism: Saccharomyces cerevisiae S288C
Source: Saccharomyces Genome Database phenotype annotations

Genes whose perturbation gives this phenotype (7):
- AFR1 (Afr1p): null, classical genetics, alpha-factor (10-7 M), curved shmoos PMID:18552279; reduction of function, classical genetics, peanut-shaped or otherwise aberrantly-shaped shmoos PMID:18552279
- PEA2 (Pea2p): null, classical genetics, peanut morphology; form bilobed, peanut-like shapes PMID:8013906; null, classical genetics, alpha-factor, exhibit dramatic, peanut-shaped morphology after 6 hours in pheromone; necks much wider than wt shmo PMID:8909546; reduction of function, classical genetics, alpha-factor, exhibit dramatic, peanut-shaped morphology after 6 hours in pheromone; necks much wider than wt shmo PMID:8909546; 1 more
- BNI1 (formin BNI1): unspecified, classical genetics, alpha-factor, cells elongate without forming pointed projections; some elongated forms are twisted PMID:7941743
- SPA2 (Spa2p): unspecified, classical genetics, alpha-factor, peanut morphology; form bilobed, peanut-like shapes PMID:8013906; null, classical genetics, alpha-factor, unpolarized, ovoid shaped cells after 2 hours and peanut-shaped morphology after 6 hours in pheromon PMID:8909546; null, classical genetics PMID:16087740; 1 more
- MID2 (Mid2p): null, classical genetics, Loss of MID2 causes cell wall degradation at shmoo tip: mid2-Δ shmoos have thinner cell walls, lyse  PMID:30586320
- AXL1 (Axl1p): null, classical genetics, alpha-factor (40 nM), heterologous mixture of broader, dumpy projections, with some undeformed and some normal projections PMID:9744878
- TAF14 (TATA-binding protein-associated factor TAF14): null, classical genetics, elevated temperature (37°C), 71% do not form a mating projection PMID:7949419

Phenotype: shmoo formation: abnormal
An alteration of morphology such that the cell has a mating projection, formed in response to mating pheromone by cells of Saccharomyces and other fungi with similar life cycles. Named after the Al Capp cartoon character, whose shape it resembles.
